Organism: Canis lupus familiaris
Source: Gene Ontology annotations
Aspect: biological process
Evidence codes: IEA electronic annotation

Genes annotated directly (2):
- MTMR9 (myotubularin related protein 9): involved in, IEA
- MTMR2 (myotubularin related protein 2): involved in, IEA

GO term: regulation of phosphatidylinositol dephosphorylation
Any process that modulates the frequency, rate or extent of the chemical reaction involving the removal of one or more phosphate groups from a phosphatidylinositol.
Identifier: GO:0060304
Synonyms: regulation of phosphoinositide dephosphorylation
Parent terms: is a regulation of dephosphorylation; is a regulation of macromolecule metabolic process; is a regulation of phospholipid metabolic process
Regulates: regulates phosphatidylinositol dephosphorylation
